# alpha-amino-3-hydroxy-5-methyl-4-isoxazolepropionic acid selective glutamate receptor complex

Organism: Homo sapiens
Source: Harmonizome dataset GO Cellular Component Annotations
Set type: cellular component
Association: gene-cellular component associations from curated gene annotations
Measurement: association by literature curation

An assembly of four or five subunits which form a structure with an extracellular N-terminus and a large loop that together form the ligand binding domain. The C-terminus is intracellular. The ionotropic glutamate receptor complex itself acts as a ligand gated ion channel; on binding glutamate, charged ions pass through a channel in the center of the receptor complex. The AMPA receptors mediate fast synaptic transmission in the CNS and are composed of subunits GluR1-4, products from separate genes. These subunits have an extracellular N-terminus and an intracellular C-terminus. (Gene Ontology, GO_0032281)

Genes (27):
CACNG2, VWC2L, SHISA6, CNIH2, CACNG4, VWC2, DLG4, GRIA2, CACNG5, GRIA3, GRIA4, SACM1L, CACNG7, DLG3, SHISA9, ABHD6, ABHD12, OLFM2, CACNG3, CNIH3, OLFM3, CPT1C, OLFM1, CACNG8, LRRTM4,
PORCN, GRIA1

Link: http://amigo.geneontology.org/amigo/term/GO:0032281
